Organism: Danio rerio
Source: FishEnrichr library Phenotype GeneRIF Predicted zscore
Set type: genes predicted for the term from their co-expression with genes already linked to it

Genes (88):
abcc6a ackr3b ajuba amotl2a atoh8 bmp2a bmper boc cav1 cav3 ccdc80 ccn2a cdh2 cdon col10a1a col11a2 col18a1a col2a1a col4a6 col9a1b creb3l2 cyp26b1 dla dld dlx3b
dlx5a dusp6 egf entpd5a ephb4b fgfr2 fgfr3 foxa2 fzd2 fzd7a fzd7b fzd8a gli2a gpc4 hes1 hey1 hoxd4a id1 ifitm5 igf2bp1 ihhb jam3b klf6a kremen1 lamb1a
lfng loxl3b meis1b mespbb mgp mkxa myo1b net1 ngs nkx3-2 nog2 notch3 nr2f1a nrarpa pard6gb pax9 pcdh18b plod1a pou3f2b ptch2 rasl11b sdc2 sec31a sema3d serpinh1b
shha shhb slit3 smad1 smo sox9a sparc sulf1 tbxta wls wnt16 wnt5b znf503

Gene set: optic choroid
